Gene set: RFX1
Organism: Homo sapiens
Source: Harmonizome dataset JASPAR Predicted Human Transcription Factor Targets 2025
Set type: transcription factor
Association: target gene-transcription factor associations predicted using known transcription factor binding site motifs
Measurement: association by computational motif search
regulatory factor X, 1 (influences HLA class II expression). This gene is a member of the regulatory factor X gene family, which encodes transcription factors that contain a highly-conserved winged helix DNA binding domain. The protein encoded by this gene is structurally related to regulatory factors X2, X3, X4, and X5. It is a transcriptional activator that can bind DNA as a monomer or as a heterodimer with RFX family members X2, X3, and X5, but not with X4. This protein binds to the X-boxes of MHC class II genes and is essential for their expression. Also, it can bind to an inverted repeat that is required for expression of hepatitis B virus genes. [provided by RefSeq, Jul 2008] (NCBI Entrez Gene Database, 5989)
Link: https://ncbi.nlm.nih.gov/gene/5989

Genes (2500):
SLC39A13-AS1, H4C15, ENOSF1, H3C7, OPN1MW3, MAPRE3, MZF1, TSPY10, H2AL3, IL1RN, CAMK2A, CROCC2, ATAT1, IFT70A, SFXN1, ATP13A1, PPAN-P2RY11, CNOT6, NID2, HNRNPA0, SCGB1C2, PGAM4, ZNF615, NOTCH2NLB, BLVRA,
ZNF678, RBL1, HSFX2, STRN4, RBM14-RBM4, ORAI3, CWC25, METAP1, ZNF287, SSRP1, TMEM276-ZFTRAF1, PBX3, P4HA1, PMEL, SMIM39, SLC2A12, NUDT19, HSPB7, TFF1, WDR90, ZNF622, MYO1E, USP48, ABHD2, KRTAP29-1,
RFX1, NIM1K, ATAD3A, CAND1, SOCS4, GPR3, TIMP4, KRTAP6-1, CRB2, FTHL17, ADGRG3, OR7D4, ZAN, NSG2, FFAR3, STRIP2, RAB39B, CFAP53, SLTM, NPIPA2, ZC2HC1C, ALPP, SCML4, DNASE1L2, TWNK,
ESCO2, LVRN, CNPY1, BCL11B, SNRPD2, ERC2, RGSL1, PCDHGA5, H2BC4, CYB5R1, KCNN4, MLXIP, GAPVD1, SPPL2C, SASH3, TMEM115, MMAB, MVK, SPATA17, RAB36, B3GALT5, C5AR1, ELP3, RIN1, LRRC74B,
HABP2, CDK2AP2, VWA5B1, MYT1, RIIAD1, TTLL13, SMG7, ZNF764, RBP1, BMF, ADPGK, CCDC13, IFT70B, EPN1, KRTAP6-3, SQLE, SPINDOC, IFT122, ADISSP, JAM3, CALR3, HES3, CHURC1-FNTB, KRT17, GPR135,
PON1, CYP3A7-CYP3A51P, APOBEC3D, CD99, ZDHHC11, C1QTNF5, TOR3A, TRIM2, HNF1A, SLC25A28, GATM, AFG2B, ZNF140, ETDC, ING1, BUB1B-PAK6, SOX30, DNAJC24, DCDC1, SOX6, CDADC1, TSTD1, KCNJ5, SHISA2, DHX37,
ABTB1, CFAP119, MICALL1, ZNF736, CFAP47, PYDC1, CDK5RAP2, TMEM250, ADAM19, OR7C2, DOP1A, FGF13, C1QTNF9B, KRTAP11-1, TXNDC15, LRRFIP2, RESP18, SRXN1, PCNX4, TEX47, SRSF9, MYO19, FLACC1, APOBEC3G, CARD6,
EHHADH, DPH3, OXNAD1, TSPAN18, CCNB1, MLANA, RNF40, CYTH4, PACRGL, CFAP73, CIMAP2, PHKB, HLA-E, SUN5, EIF5A2, ASXL2, EDEM3, FCRL6, DUSP13B, GTF2B, QSOX1, SLC22A12, STATH, XKR5, CLRN2,
UBE2Z, HPCAL4, CPEB2, CCDC28B, TTLL10, SPSB1, TOX4, GCSAML, PPP1R17, CDK7, UGT1A7, MYOZ3, AP2A2, LRWD1, SUGT1, RTF2, KRIT1, ANKIB1, RAB11FIP5, SLC35F6, CENPA, SLC16A3, NARS1, CD7, EBF4,
MITF, SEC16B, THAP10, NEK3, TANK, ZNF500, CENPS-CORT, SEC63, C1QTNF8, CNN2, MFSD2B, GP2, GRB7, RBM43, ZMYND11, PDE6D, FPR1, SH3D19, PARVA, FGF5, POLR3A, KRTAP20-1, SACK1D, ARMC10, NSUN6,
ARL5B, OR2S2, KRTAP19-8, MMP21, PCDHA4, SLC25A1, SELENOM, KLHDC8A, ADAM21, SYNJ2BP, SYNJ2BP-COX16, APOBEC3F, SLC2A13, FBF1, KCNMB3, ZNF772, SLC9A7, GOLPH3, LHFPL3, KRTAP5-1, ASH2L, JMJD6, FOXO6, TIMM17B, UTP14C,
CYP4A22, CFAP298, CFAP298-TCP10L, PADI6, SREBF2, ULBP1, ZNF93, POLR2M, CLASP1, ANO7, ATP2A1, ZFP3, SRMS, HSBP1L1, ZNF613, KRTAP6-2, SLC22A6, GOLGA6A, P2RY4, COA4, ART4, ROPN1B, LCK, DNAJC5, DTX4,
PAAF1, AKTIP, ALS2CL, CYP3A43, ZNF404, SF3B4, KRTAP21-1, GIPR, PHF20L1, DNAJC19, ASB5, KRTAP20-2, GALNT18, TMEM161B, SLC38A9, RAB24, EDN2, FSCN1, ZCCHC10, GPNMB, SCYGR2, ZNF517, ASIC3, TSPYL5, ATP6V1G3,
CRYBB1, SLC35D4, PMPCB, RASSF4, FAM185A, DNAJC30, BUD23, KLHL9, CAND2, BACE1, CCDC17, HACD2, IL9R, MMP7, CAPN12, SMIM10L2B, GRID2, KCNH1, TMEM89, NR1D1, PAK1IP1, UBE2Q2, H3C13, H2AC11, FNBP1L,
LTB4R, CIDEB, SCYGR7, TEX261, EPX, SDCBP, USP15, CT45A10, CEP152, GPR78, TMED9, TBP, RAB10, CAPN15, FGFRL1, ASPDH, JOSD2, GTF2F1, SLC4A2, PCSK1N, SIK3, MAPK10, PPP1R21, TOR2A, PUM1,
TREML2, OVCA2, ZNF775, CCDC34, RASSF7, SPAG16, PLEKHG5, MINK1, PPIL6, BRAF, PNMA8B, HOATZ, TMEM95, PDE4A, AKAP6, RSPH1, DNAH5, GLT1D1, DLEC1, PCF11, FAM107B, ZSWIM1, DHRS4, SBF1, ZFP90,
THNSL1, MRPS33, GALNS, GNG3, KLHL18, PNMA8A, REXO2, ZSWIM2, MIA3, DERL3, CCNI, RETN, SMPD2, CFAP251, DNAH2, HOXC4, CCDC30, CEP135, CYSLTR2, POLD2, NR2F6, RTP5, RUFY2, DNAJC28, ARHGAP9,
DUSP11, ARHGEF40, PDZD2, LINC02560, GFER, EIF4A3, KBTBD4, ATP2B3, DUSP18, SMKR1, ADGRA1, NAA40, STX2, SPIN3, SNAPC1, CD83, SPAG17, STX18, MED14, VWA7, COL6A2, MC3R, ODF2L, MYG1, ASTE1,
ZNF730, ZNF837, SSBP2, METTL5, CCNL2, SVEP1, COL6A6, UQCRB, USP54, LTV1, MMP1, LRP11, TTLL1, CHRNA1, SNW1, RNF141, COLEC12, MAN1B1, ECSCR, FAM161B, CDKN1B, ZFHX2, THTPA, ZNF793, CAMKV,
NEK5, ZIM2, PEG3, GMPPB, CDKL2, DUSP4, NPIPB13, DDB1, TREX1, PNLDC1, LMNB2, ZNRD2, VENTX, TYK2, KCNA5, TMEM67, DIPK2A, PCDHB11, CD68, CIMIP4, SLC25A14, TRMT9B, DNAJB4, TLR10, CDKL3,
OR13C5, TEX51, CHURC1, MORN1, SH3BGRL, RAPGEF4, PLIN5, BCL2L1, GART, TOR1AIP1, MYOG, PLIN3, PLPPR3, VN1R2, IFT56, ZNF302, SCGB2B2, U2AF2, CES4A, CCDC175, ZNF814, TNNI1, P2RX6, NUDT22, PNLIPRP3,
C1QTNF12, LRP3, SMARCAD1, PEMT, SRL, PPP2R2B, DUSP6, GLO1, VPS26B, MMRN2, TMEM35A, TNMD, IGSF8, CERS6, SLX9, ATXN2, SARM1, TUBE1, CFAP157, GCLM, CHCHD4, TMEM43, ANGEL1, DARS1, THG1L,
DMWD, NIPAL4, GDNF, ARIH1, OSCP1, DYNLRB2, LONP1, ANKS4B, SHKBP1, ATG9B, DPM3, TSPAN32, SRCAP, HIGD1B, WASH8P, ZNF577, LYRM2, QRICH2, BICRAL, LRRN2, KRTAP25-1, MAGEA1, DGUOK, CDK2, SCYGR4,
USP17L3, USP17L8, MICALL2, CFAP141, ALKBH4, FXYD5, KRT76, OR2T11, WDR59, VCF2, C1S, SCAP, SAPCD1, PLIN1, SEC14L2, LCE7A, UBE2U, NFE2L3, FAM81A, SRSF1, DIPK1A, RHEBL1, RPF2, HSD17B4, HSF2BP,
ANKRD2, FBXW2, RHOXF1, KTI12, CFAP144, PXMP2, CHCHD6, SLC2A7, DPP6, ZDHHC14, GCC2, CLDN20, RPL34, MTFR1L, DRC1, CLPB, FBXL13, TBPL1, CRISP2, CPA4, EXOC3L2, MXD3, SEPTIN11, SMYD1, CYB5D1,
AKAP12, SLC17A9, CEMP1, SNCAIP, ROPN1, TIGD2, YJEFN3, PHF8, ZNF318, TOR1AIP2, NSFL1C, ZNF599, DIAPH2, URB1, CENPL, IL18BP, DUSP28, ENTPD5, BBOF1, MAP2K7, WFDC6, DMAP1, ADAMTS18, NEU4, FHIP1A,
RGPD1, CIB1, IP6K1, DMD, IQSEC1, ACER2, PSME3, TOGARAM1, CA4, DPEP2, GK3, MCC, GKN1, OR10H2, TRAF3, FAM234A, KIF20B, TRRAP, LY6G6C, TBXAS1, GTF2E2, PCYT2, POU2F3, SP8, CHRM3,
TGFBR2, ZC3H3, THEM5, PPY, PGR, TMEM186, ANKRD53, CDY1B, CDY2B, LRRC71, SLC24A4, CKAP4, CNBD1, CTAGE8, ARHGAP29, SLC17A8, ECM2, YTHDF3, CELA2A, PTGES2, SKIC8, HSPA1A, HSPA1L, GPLD1, ZMYND19,
TROAP, MPZ, KBTBD6, AADAC, SLC35F4, ADORA3, MRPL9, SPNS1, GZMH, SYTL1, CDK20, KRT33B, SMIM3, TMEM232, ALDH1L2, TOP3A, ADM2, FAM170B, ARHGEF7, RFC2, KCNK7, TCL1B, GOLGA6L9, CAAP1, CCDC81,
CHRNB4, LDLRAD1, KRT7, TRIM6-TRIM34, SPICE1, IDH2, CDNF, CHMP4B, ZMAT4, IKBKG, PLPPR4, GPR42, PRM2, SDR42E1, CFAP65, ITIH2, DOK1, THOC3, CTSF, ANKRD44, SOWAHD, H2BC15, ITGA7, UNC5A, GRID1,
ZC3H13, ASF1B, MFSD6L, NPM3, ATAD3B, VAPA, SYCP2, KIN, ATP5F1C, LACTBL1, FIZ1, SNCG, FAM90A23, FAM90A7, FAM90A12, FAM90A11, FAM90A22, KRT6B, KRT6C, KRT6A, LUC7L, SSX5, HJURP, SCYGR5, TMEM169,
SEMA3E, CLEC3A, OR6C2, LGALS3, SMTN, PODN, CLDN3, MICAL3, LRRIQ3, FPGT, FPGT-TNNI3K, CNOT1, USP14, HTR5A, ATP5F1D, APLNR, MOK, AMDHD1, GK, PRPF38B, AGGF1, PNKD, RBM15, TBC1D10B, MYL11,
UBXN4, UBE2D4, URGCP, ZNF747, UBFD1, EARS2, IQCF6, TFF3, TRIM42, RRP1B, PGBD4, SLC25A18, ARMH2, TNS4, DFFB, CEP104, IFT57, PRR9, TMEM108, SPOCK2, HS2ST1, SELENOF, SSBP3, UQCRHL, CSNK1A1L,
TMEM18, USP17L2, PLEKHG4, TMPRSS12, SNX1, CIAO2A, TMEM220, HAPLN2, LRIG3, CNFN, NOL12, AKR7A3, AKR7L, EVI5L, KPNA1, TDRD1, SLC19A1, MON1B, DIPK1C, DEPDC7, BOD1L1, PPIL1, SPMIP8, MUL1, ADGRE1,
HOXA1, OR4C15, NXPE3, OTOS, TMEM214, RSPRY1, PSME3IP1, SPACA5B, CYP7A1, TAF7, LIPG, ART3, CBX7, MRPL42, SMIM44, HSFX1, GLOD5, TULP4, KRABD2, HUWE1, OR9A2, GDPD4, ENTPD3, SEPTIN6, ARHGEF17,
ARL5A, PDZD9, GPR132, SLC36A1, NACA2, MYH2, MOGS, TNFRSF21, ARMCX5-GPRASP2, HMGCR, VLDLR, CCL26, YIPF6, LIPT1, TSGA10, NDUFA5, ERCC5, NEK10, DYNC1LI2, TAS2R7, BTBD1, TSPYL1, ROPN1L, LCE1B, FAM47E-STBD1,
KCNE1, TMEM69, DNAI7, SMAP2, ETFBKMT, CASZ1, PTGFR, MACROD1, FLRT1, PPP2R5E, RNF138, ZNF454, EID2, FAM90A24, FOXS1, BRIP1, PLPP6, DEFB135, MSANTD3, SLC25A13, CACNA1C, BRD1, USP11, ARL6IP4, SIPA1,
RSPH3, CDCA7, PITRM1, TLCD2, GFUS, SERTAD3, PNPT1, CATSPER2, RBPMS2, SPANXA2, TAS2R9, ZP3, STPG3, VPS35, PM20D1, KLHDC9, FGFR4, CEACAM19, MRPL40, PDGFRB, HBP1, PDE10A, DTWD1, FAM227B, PABIR2,
USP43, KYAT1, DND1, PIDD1, ATXN7, MLIP, DMRTA2, SPANXN4, FAM9A, KCNH8, SLC18A2, ABCG5, TMEM196, SLC38A8, PACSIN2, ERGIC3, QNG1, CLASP2, PYGO2, PYROXD1, PEX6, IL31, ANKRD65, AMELY, DNAJC5B,
SLC22A7, HACD1, XRCC4, INPP4B, CCKBR, DRC11, HSD17B14, QPCTL, ZP4, SPACA7, H3-4, TMEM210, KRT86, TAOK2, KIF16B, ANXA6, FAM25G, LRRC37A3, LYVE1, LZTS1, ZFPM1, ALDH3A2, PPID, UBE2C, GABRB3,
WRNIP1, SCD, CEP15, SMC3, OR6B1, NTNG2, DSG2, TPP2, SNRPE, BIRC3, GAPDHS, KCNRG, LMCD1, RCC1L, MAP4K2, SINHCAF, RAI14, OR8B4, UTP6, ANKRD52, CCDC146, GPR148, NBPF14, NBPF10, DCAF12L2,
ITGB2, CSP2, CD1E, BLOC1S3, ZNF711, MEST, LPCAT3, NHEJ1, CLINT1, SIRPB2, NUMA1, BTG2, FAHD1, SRRM2, SRSF6, CMTM1, RABIF, CLCF1, LRRC49, TJAP1, HIBCH, FAM217A, CD40LG, OR5B17, IARS2,
ARL13A, TSC2, NTHL1, LILRA6, NRSN2, RPS6KC1, CAPZA3, PLCZ1, KDSR, GPX1, MRLN, PNRC1, TMEM116, PCOLCE2, GPD1, ABCC5, RAP1B, GARIN6, NDUFS5, SLC39A4, PDE1A, SLC15A2, LHFPL2, HOXD4, CENPVL1,
RDH13, CTSO, DEFB132, TXNDC8, FREY1, TRAPPC6A, SUN3, UBAP1, KLRB1, CDKN2C, MFSD6, BIRC7, KIFC1, SMURF2, TXNDC2, SRBD1, RARRES1, ZBTB7A, VASN, NPM2, HCFC1R1, RCBTB1, ATG12, SLC31A2, H2AC19,
SLF2, IL18, TMEM31, UBQLNL, CLIP3, CPT1A, DOK7, RASSF3, IER5, CECR2, DCAF12L1, HS3ST3A1, RPS4Y1, TAB3, KRT3, LRRFIP1, SCYGR8, ZBTB18, FNDC11, POTEF, UBE2L3, ZMAT3, PRSS58, GLI3, FMN1,
KIFBP, OR7A17, SLC67A1, IFNA17, CDYL, DOK3, PEDS1, CLEC4F, ANKRD17, KRT28, ANGPTL5, STX3, RANGRF, LMO2, PIGT, TMEM151B, COX6C, XRN1, SYAP1, LRIT1, GLRA2, PRTN3, ADARB1, TNFSF10, TRIM29,
ATP6V1G1, DPPA5, TDRD7, NDEL1, FLNA, RCL1, P4HTM, SNX3, MOSPD2, PERM1, ARMS2, PEX11B, DEFB106A, ACACB, LNPEP, TPD52L2, MOGAT1, MYBL1, LRP2, SYK, PMEPA1, SHPRH, SH2D2A, ATG10, UGGT2,
UTS2, FIGN, ALDH3B2, RPS17, GNRHR, HOXA2, SNX13, NPSR1, MEPE, PTPN5, DLC1, TIRAP, EIF2A, PKD1L3, TRAFD1, LRGUK, GUCY1A2, LCP2, RALA, SELENON, NIPSNAP1, TAX1BP1, CNTF, ACSM4, LRG1,
GPRASP1, TMED2, OLFML2A, JKAMP, L3HYPDH, SCAF4, PTN, RNF39, ITM2B, FARSB, GNPDA1, SLC16A14, SS18, MMP13, IL1B, MIURF, ADM, LAMA4, A1CF, MRPS25, SLC47A2, DBR1, OR1C1, NGLY1, ATF5,
CACNA2D4, KLHDC7B, VPS72, SLC23A1, CPXM2, IGF2, GAREM2, GALE, SH2B2, IPO5, CAMTA1, ATP13A3, PGK2, RGS1, EFCAB6, SSTR5, CIMAP1B, SFXN4, IFRD2, EXOSC10, SAMM50, SPDEF, STON1-GTF2A1L, FCGR1A, LCE2D,
ZBED3, GLMN, GOLGA2, NUAK2, POLG2, EVA1C, NKX2-4, F2RL3, SLC2A6, TKFC, HDGFL1, SLC22A1, ANGPT1, COL20A1, HSD3B7, LIN7C, SLCO6A1, ARSK, SKIC3, CKMT1A, CKMT1B, MAPKAPK3, AREG, CLCN7, DUT,
EID1, HSFY1, POM121L12, GPR152, RDH10, SRCIN1, MRPL18, TCP1, ADAMTS6, MYCBP2, WDR37, PRKAR2A, ALDH9A1, N4BP2, ZPBP, CD81, GUCY2F, TIGD7, PROKR1, CD58, H4C7, RNF26, NTMT1, CNN1, DDX4,
COQ10B, GLIPR1, UBE2N, SUPT5H, RPS16, POLGARF, OGFR, VANGL2, MEF2A, B3GNT2, RBMY1F, RBMY1E, RBMY1D, CHMP5, TP53RK, RNPC3, LRRC10, ENPP1, ALG8, TMEM81, GARNL3, NQO2, GPS2, CACNA1S, CHAMP1,
NDUFA2, DR1, LRR1, MAT1A, BCLAF3, EEF1AKMT3, TGM6, PLAAT4, KLHL30, MRFAP1L2, TBC1D26, PPP6R1, OR1E2, TMEM120A, CT45A8, C2CD2L, ZNF479, FAM229A, PARP1, NEDD8, NEDD8-MDP1, GMPR2, TMEM11, AGR3, TRIM25,
CCNH, PTER, KATNA1, ZNF185, DEPDC1, DPP10, CLVS2, YLPM1, SPIN2B, PRR20E, ICAM2, CEP112, PHC2, SYT5, CFAP45, ZFAT, JMJD8, AP1S1, ID2, MARCHF10, CFAP276, ZNF497, DNAH1, AGPAT4, ZNF473,
TEKT1, HSP90B1, CADM1, EFCAB12, ZNF584, CSNK1G2, KCNJ9, MAP6, PPIE, HIC1, COQ6, EFHD2, DNAAF3, HS1BP3, WFDC3, DNTTIP1, HSPH1, AHI1, RND2, VAT1, MORN4, ITFG2, CCDC184, GPA33, LY6G5C,
NBAS, UBXN6, ETS2, MCM7, TSPAN19, LRRIQ1, RPP38, POFUT2, PRSS2, AGAP2, PNMA1, PLXNB1, TUB, JAKMIP2, PHTF1, ARID1A, SHANK3, DCTN3, CEP295NL, LSM6, LRRC27, KIF3A, CIB4, EAF1, RTP1,
ESYT1, ZC3H10, MYT1L, TMEM231, AAGAB, FAM221B, AQR, SIX3, RPL35A, ELMOD2, SOAT1, CHRNA4, DPYSL5, CLCNKA, ENDOV, SPAG4, KIF9, MPHOSPH9, LIM2, KDELR2, ABITRAM, PNMA6F, MDGA2, SWSAP1, CACUL1,
KATNAL1, CDH23, DUSP3, CCDC87, CCS, HYDIN, KCNK16, APOBEC4, MINDY4, SPEM1, TAF1A, PFDN5, CLXN, NHERF1, CFAP36, NPEPL1, SENP1, NPHS1, EPCIP, XPR1, LIN54, RUNDC3A, TCP11X1, ACOD1, NXNL1,
CCDC191, C1QTNF2, TMEM270, CDKN2D, HMG20B, CCDC74B, BTBD19, CLEC18B, RTP2, DYNC2LI1, FOXJ1, DXO, MIB2, LRRC25, PHOSPHO2, KLHL23, CFAP210, TMED5, RAB44, MLEC, ARL2BP, LRRC34, LRRIQ4, AZIN2, MARVELD2,
TRIM5, OR56A3, LRRC10B, CALML4, DNAJC13, FAM227A, CBY1, RAPGEFL1, MAPK15, HSPBAP1, DNAH12, E2F8, LRRC70, KNOP1, AGBL4, ELAVL4, SPATA21, TRUB2, PBX4, IRAK1BP1, DAGLA, PKIG, TKTL2, NKAP, IL11RA,
FSIP1, SHBG, ZNF808, DNER, GADD45A, SPAAR, MEX3C, PRKAA1, SNX17, EIF2B4, LDAF1, QTRT1, GK2, KLF4, PHGDH, LIAT1, CAMK1D, ZSCAN1, CENPV, FTCDNL1, ZNF546, HEPHL1, IZUMO3, MAT2A, TRMT10A,
MTTP, CIMAP1C, PDE1C, HSPB8, LIPJ, PDIA6, TSPY8, TSPY4, TSPY9, CELF6, TRIT1, POMZP3, ZNF304, FBXO22, CIPC, CEP41, GSTZ1, POMT2, NEB, HNRNPF, MPZL3, PPIL4, BTBD17, SRFBP1, ZNF664,
ARHGEF12, ETF1, NSUN7, TSC1, ABHD1, TYW2, LCA5L, OR6P1, YIPF3, PIH1D2, NKAPD1, TPST1, PIK3IP1, FAAP20, CEP162, LILRB4, KIAA2012, RAD51, OR13C2, TCEAL6, CCDC180, DCAF15, CCDC83, CEP131, KRT5,
KIF18A, METTL15, DNAAF11, SNX5, CFAP221, IFT52, SLC17A6, FAM184A, TMEM123, FOXO3B, MCCC1, CEBPZ, NDUFAF7, SEC11C, PEX11A, WDR93, CMKLR2, MCRS1, PRPF40B, HSPA4L, AMZ1, COLGALT1, KRTAP8-1, ARID4A, ARMH4,
CFAP77, RAB4A, ALG10B, SRPK3, OR2J1, SMIM38, NQO1, RALGAPA1, GOLGA8N, GOLGA8H, TDRP, ARHGAP30, ANKRD42, MKS1, SPMAP2L, REG3A, SUPT20H, NLRP2, ALS2, MUC15, LY75-CD302, TRPV3, LRIF1, JUND, CCDC198,
REEP2, CBLL2, TSPOAP1, NISCH, NT5C1B-RDH14, CATSPERD, ADIRF, TMEM62, CTXN1, OR6M1, CYP3A4, HRAS, P3H2, DYNC2H1, CYP26C1, FGD5, ODAD3, ACTR1B, ANKRD63, CACNB2, ITPR3, DDX3X, SPMIP3, PPP1R3C, SSX4B,
WDR38, NAT8, HNRNPH2, CCT2, CRLF2, PCSK4, REEP6, TMEM134, NBPF4, DNTT, TMEM258, FEN1, FADS2, HDAC2, JAML, OTOP2, USH1G, TIGD4, PFKFB4, PDE11A, DENND6B, SON, RASA2, FIG4, ARMC9,
OR4D2, CNGB1, KLF1, CIROZ, ARPC1B, HIGD2A, NOP16, E4F1, FUNDC1, POMGNT2, ZDBF2, USP17L7, SIX6, POLI, PAQR6, NAGS, DPY19L1, HMGB4, GFAP, MAGEH1, ARL16, HGS, AHCYL2, SND1, ZNF774,
CDC5L, SPZ1, ARFGAP3, TUBB2B, SGO1, SMPX, DMXL2, PDHX, RASGRP1, WDR5B, NUTM2F, GLI1, CALML3, SPAG6, BRD3OS, ADAM20, CLEC4D, TASP1, SEPHS1, ULK4, FAM161A, YY1AP1, LRRC43, AK8, ANKRD28,
DCAF7, GOLGA8T, GOLGA8J, EPCAM, ELP4, NPFFR1, IMMP1L, PALM3, PTPN1, SEPTIN7, RFX3, ONECUT1, SMIM36, SMYD3, TP53, DYRK1B, ZNF132, USP32, SPG21, MRPL47, NDUFB5, SPMIP11, ENTHD1, MIDEAS, SSX7,
GSG1, USP25, PNMA6E, GOLGA8R, GOLGA8O, GOLGA8K, SYCP2L, FAIM2, OR10K2, FMNL3, PRNP, HMGA2, LRRC74A, EMC8, EMC9, UBE2B, EIF5AL1, MT1B, OR4C12, UBE2E2, TCP11X2, NKD2, RAB7A, LRRC59, CABP2,
ASCL3, ZNF256, ANGPTL6, RUBCN, DYRK2, LCLAT1, TPD52, PDGFB, MEIG1, SLC25A38, OR51A2, GRAP, TXNL1, LTK, CYB561A3, LGALS16, SPNS2, IL7, CDC14C, HYAL3, NAA80, EVI5, FRMPD3, MICA, COTL1,
TFIP11, ERCC1, NPIPA5, CNKSR3, HOXC5, MXI1, KIF1C-AS1, CACNA1F, SEZ6L2, CD300LD, MEF2D, OSBPL2, CCDC97, NDUFV1, MBLAC2, FAM13A, DAZAP2, ABCE1, CYP2J2, ZMAT1, ZFY, RBM18, DMAC2, MEOX2, ANKRD55,
KCNT2, KLF9, KDELR3, MYOM3, ALPK3, KRTAP5-3, TECPR2, CINP, RNF135, COPB2, FNDC9, TNFAIP6, SGPL1, DCBLD2, ETV3, HINT1, FUBP1, GIPC2, DYNLT2B, CHORDC1, NCAPD3, FCN2, HSFX4, HOXB5, GPR18,
CLCN1, ANKS6, ACOX3, ARRDC4, RLN1, CRIPT, CACNG5, SFTPA1, TSHZ1, RRP36, SIM1, MS4A13, APOOL, CFAP90, SENP5, DIO2, ERVV-1, FBXW10B, DNAH9, AGPAT1, PSMD1, EIF4H, PIAS3, FAT2, GLB1L2,
KCNK18, SUN2, RPS6KA4, LAPTM4A, MPC1, POTEB3, NDUFS4, EIPR1, EEF1A2, NAPSA, RPS4X, KLF8, TRIP12, ALDH6A1, COL25A1, MARVELD1, ZNF684, RSPH4A, C1QTNF9, NIT2, EPOP, NCAPG2, ZNHIT2, SLC44A1, S1PR5,
FBXW10, CITED2, AIF1L, SMIM46, UHMK1, DMRT1, IFNAR1, SOWAHC, CBFA2T2, SYNCRIP, AARS2, ITSN1, KCNIP1, CPB2, ACAN, BCAP31, NUDT14, TUBA3D, FAM237A, SLC35A5, CALCB, ZNF18, UGT2A3, KLHL38, HEPH,
MRPS35, POLA2, ACTRT2, CBX6, LGALS13, SETD6, GEMIN8, SEZ6L, SNTN, ALKBH5, GSR, SLC2A14, MBD4, C4B, C4A, CAMKMT, PREPL, ZSCAN32, DZIP1, FDPS, TMEM260, TACR3, KCP, TTLL11, CCDC179,
SLC38A1, TMEM223, LCA5, OR6C70, KDM5B, UNC119B, HSFX3, TWF2, PHYHIPL, TCF7, PITX2, RGS5, MYH11, KBTBD7, SPATA7, GMNN, NUTF2, DYNLT4, UBE4A, JAM2, NCOA6, ABHD17C, ESR2, SNX19, ALOX12B,
AGO3, SYT13, MS4A4E, ANKRD66, CEACAM21, GTF3C1, KATNIP, SART3, RILPL2, LMO3, NRIP3, OMP, ADORA2B, CCM2L, IQCB1, PSTPIP1, PNRC2, GALNT2, INTS4, TGM2, CD1B, CIMIP2C, MRPL10, LRRC46, CLDN34,
TMEM209, SIDT1, DEGS1, TMX3, CCDC102B, NAP1L1, EPB41, PRKCD, TRIM16, QPCT, SPRYD3, OR52E8, MSTN, SAT2, PRAMEF1, DEFB124, SSU72, IFT172, MRPL54, BANF1, EIF1AD, SPRR5, OR2AT4, SUCLG1, EIF4G3,
TEX2, GOLGA6L4, CNTN4, FZR1, PLEKHS1, N4BP1, SLC4A3, CFAP54, LMTK1, FOXD4, CAPN6, IGHMBP2, MRPL21, H1-3, SF3B5, FGD3, PRSS56, RGS11, ARL8A, OR56B4, RAB11FIP1, AKR7A2, SLC66A1, NT5DC3, TENM1,
COQ10A, TEX9, FXR2, CDY2A, GOLGA6D, GOLGA6B, MUTYH, MACROH2A1, P2RX1, LETM1, FREM3, RMDN1, CPNE3, OARD1, OR2J2, GRN, ZSWIM4, RAMACL, FCSK, VHLL, FRA10AC1, CLRN3, LMNTD2, LOXHD1, CYP2W1,
DARS2, TOB1, ARL14, BTN3A2, NELL2, NLRP6, FTMT, MAGED1, FDXACB1, UCHL3, COMMD6, DNAI2, ADSS2, PDZD4, KRT79, NKG7, RNF103-CHMP3, SLC60A1, CHSY1, BARHL2, TNR, USP46, ANO3, GAL3ST3, B9D2,
NFE2L2, FCRL3, ANKRD30BL, RNF6, ROS1, PANX2, CFAP44, BRINP2, TOX, NICN1, TBC1D3G, DUT-AS1, ZDHHC8, SLC9C2, TMPRSS6, FAM78B, HSPA4, FUT6, HBG1, PRRT2, RNF14, GARIN4, USP27X, FIBP, CHPF2,
WDHD1, PGA5, CSDC2, TNFAIP1, IFT20, ENTPD7, SDR16C5, ADAD2, KLKB1, SLPI, KRTAP26-1, MKRN3, MARK2, BIN2, MPP2, TASOR, DNAJC25, DNAJC25-GNG10, MAGEA11, OPN1SW, PCDHGB5, E2F3, TMEM222, DDX20, MRPS15,
ADPRM, MSANTD3-TMEFF1, GUCA1ANB-GUCA1A, VPS51, PCYOX1, CATSPERH, CLEC4A, SPTLC3, CATSPERG, MB, RPGRIP1L, TPCN1, DRC10, NT5DC1, CRIPTO3, IPO4, BPNT1, RAB40AL, OR3A3, TNP1, LIPT2, POLD3, H2AJ, RHOV, PPP5C,
MUC17, LENG1, FOXE1, KDM8, LRIG1, ZSWIM9, TAS2R20, DROSHA, N4BP3, PPP1R2, SLC7A3, PTGES, NEURL4, SLC35A3, SPMAP2, PLCXD1, OXGR1, MAP3K21, HMCN1, CPA6, ARPIN-AP3S2, ANKRD33, MTRFR, TBC1D10C, CBLN3,
QSOX2, TEP1, MACF1, YWHAB, HOXD12, PPP1R2C, NIPAL1, CUTA, ABRAXAS1, TP53INP2, EMC6, TAX1BP3, TCEAL5, CACNA1E, MED10, SERTM1, OR5AU1, CHTOP, LCE2C, TM9SF2, CRIP3, GPR61, LBP, KIR3DL3, VPS35L,
GPX4, TLX2, GPR19, CLTCL1, AKR1B10, GPAT3, PRMT6, SLC15A1, XPC, LSM3, CSMD3, INSL6, ENKD1, CFAP97D1, COG2, HDAC7, PARK7, NPPB, CSTL1, GPRASP2, MIXL1, HSPBP1, ZNF43, MERTK, IL17D,
DHRS2, KIF2A, NOTUM, UNC80, PDCD1, HSPA1B, SCARA5, NUP93, OR4F6, ECI1, CFAP107, RIDA, ERBB2, CCL19, UCN3, NECAP1, LLGL2, GOLGA8Q, VWA3A, TMEM164, RNF44, PPFIA2, IL12B, KIAA1143, KIF15,
DIXDC1, FYCO1, OCIAD2, BUB1B, CAMSAP1, PCDHGC4, KIAA1549L, CEP19, RHPN1, MRC1, KRTAP3-1, URI1, SLC5A5, TGM4, TACR1, SLC35B3, CSNK1E, CXXC1, TMCO5A, USP19, RPP25, NPHP3, ABCB7, UPRT, LONRF2,
PIWIL1, PLPP2, DCAF8L1, RFLNA, GSKIP, ATG2B, WNT7A, NLRC3, ELOVL5, ADH5, TP53I11, TUG1, MORC2, KCNH7, CBLN2, MYEF2, SLC12A1, KRTAP22-1, TPPP3, REXO1, PDE6C, MORN2, DHX57, VAMP4, LINC02762,
SPRR2E, EVA1A, ACSM1, NT5DC2, S100A13, USF3, FCGR2B, FCGR2C, ZNF543, ESS2, CHPF, TTC33, ARHGEF11, FAAH2, GBX1, KCTD4, PRKAG1, PSMA6, THAP1, GH1, PSMD6, ERP27, ZBTB40, CNGB3, YBX1,
MID1IP1, CTAGE1, HDAC10, TXNDC12, IFT54, ITIH3, SLC35D2, BEX4, HERPUD1, BECN1, TNIP1, MAB21L3, TMC6, FUT5, NR5A2, TMEM151A, MRPL19, LRRC42, DSCAM, RORC, FGL1, BCLAF1, SLC49A4, MMD2, OR4M1,
MPP7, TMC3, LMLN, DRC9, VPS9D1, EGFL6, TBX2, KLHL34, SPRR2F, NME7, BLZF1, SLC7A9, NOP56, TBX10, PGRMC2, PVRIG, COL21A1, DDI2, HCAR1, MICU2, LMNTD1, POLR2I, NDUFA12, TEKTL1, IRF2BPL,
CLIC4, PRSS21, SPRY3, KHDC4, SERTAD4, LCNL1, CD5, FXYD1, RPP40, RHOXF2, ZNF726, SURF1, SURF2, BBS5, KRTAP4-11, TMEM184C, FAM50B, OR51E1, LAMC2, CIITA, AGER, ACP3, IL36G, ORMDL3, GPX7,
ZNF521, MGMT, WDR17, DDR2, BMP8A, IL9, OPN3, RPAP3, SUPT7L, PRDM11, LRP12, ATP1A4, ATG16L1, MYO6, POLR3F, DZANK1, FASLG, LRBA, SLC30A10, MAPK9, BEX2, CLEC14A, RBPJL, TRMT1L, PDE4C,
AGA-DT, RUMY3, PRIMPOL, USP50, ZNF572, RASGEF1B, PFKL, FAM163A, CMPK1, BORA, MZT1, CDC34, VASH2, HECW2, RAB40B, CD34, SPATA45, HIPK4, ARSA, SHCBP1, LGR5, A2ML1, ZNF469, GNS, TBC1D30
